GOBP_TUMOR_NECROSIS_FACTOR_MEDIATED_SIGNALING_PATHWAY
Mus musculus, MSigDB 2026.2.Mm, GO biological process

tumor necrosis factor-mediated signaling pathway

Exact source: GO:0033209

Members (115):
- Actn4 (actinin alpha 4)
- Adam10 (a disintegrin and metallopeptidase domain 10)
- Adam17 (a disintegrin and metallopeptidase domain 17)
- Adipoq (adiponectin, C1Q and collagen domain containing)
- Aim2 (absent in melanoma 2)
- Anxa4 (annexin A4)
- Apoa1 (apolipoprotein A-I)
- Birc2 (baculoviral IAP repeat-containing 2)
- Birc7 (baculoviral IAP repeat-containing 7)
- Card14 (caspase recruitment domain family, member 14)
- Casp1 (caspase 1)
- Ccdc3 (coiled-coil domain containing 3)
- Cd70 (CD70 antigen)
- Cdip1 (cell death inducing Trp53 target 1)
- Cdk5r1 (cyclin dependent kinase 5, regulatory subunit 1)
- Chuk (conserved helix-loop-helix ubiquitous kinase)
- Cldn18 (claudin 18)
- Commd7 (COMM domain containing 7)
- Cpne1 (copine I)
- Cyld (CYLD lysine 63 deubiquitinase)
- Dab2ip (disabled 2 interacting protein)
- Dicer1 (dicer 1, ribonuclease type III)
- Eda2r (ectodysplasin A2 receptor)
- Eed (embryonic ectoderm development)
- Ext1 (exostosin glycosyltransferase 1)
- F2rl1 (F2R like trypsin receptor 1)
- Fas (Fas cell surface death receptor)
- Foxo3 (forkhead box O3)
- Gas6 (growth arrest specific 6)
- Gps2 (G protein pathway suppressor 2)
- Gusb (glucuronidase, beta)
- H2bc21 (H2B clustered histone 21)
- Hipk1 (homeodomain interacting protein kinase 1)
- Hspa1a (heat shock protein family A (Hsp70) member 1A)
- Hspa1b (heat shock protein family A (Hsp70) member 1B)
- Ikbkb (inhibitor of kappaB kinase beta)
- Ikbkg (inhibitor of kappaB kinase gamma)
- Ilk (integrin linked kinase)
- Jak2 (Janus kinase 2)
- Krt18 (keratin 18)
- Krt8 (keratin 8)
- Laptm5 (lysosomal-associated protein transmembrane 5)
- Lims1 (LIM and senescent cell antigen-like domains 1)
- Mapk14 (mitogen-activated protein kinase 14)
- Mmp8 (matrix metallopeptidase 8)
- Naip1 (NLR family, apoptosis inhibitory protein 1)
- Naip2 (NLR family, apoptosis inhibitory protein 2)
- Naip5 (NLR family, apoptosis inhibitory protein 5)
- Naip6 (NLR family, apoptosis inhibitory protein 6)
- Nfkb1 (nuclear factor of kappa light polypeptide gene enhancer in B cells 1, p105)
- Nfkbia (nuclear factor of kappa light polypeptide gene enhancer in B cells inhibitor, alpha)
- Nkiras1 (NFKB inhibitor interacting Ras-like protein 1)
- Nkiras2 (NFKB inhibitor interacting Ras-like protein 2)
- Nol3 (nucleolar protein 3 (apoptosis repressor with CARD domain))
- Nr1h4 (nuclear receptor subfamily 1, group H, member 4)
- Nr2c2 (nuclear receptor subfamily 2, group C, member 2)
- Nrdc (nardilysin convertase)
- Nsmaf (neutral sphingomyelinase (N-SMase) activation associated factor)
- Otulin (OTU deubiquitinase with linear linkage specificity)
- Peli3 (pellino 3)
- Pias3 (protein inhibitor of activated STAT 3)
- Pias4 (protein inhibitor of activated STAT 4)
- Plvap (plasmalemma vesicle associated protein)
- Ppp2cb (protein phosphatase 2 (formerly 2A), catalytic subunit, beta isoform)
- Prkn (parkin RBR E3 ubiquitin protein ligase)
- Ptk2b (PTK2 protein tyrosine kinase 2 beta)
- Ptpn2 (protein tyrosine phosphatase, non-receptor type 2)
- Pycard (PYD and CARD domain containing)
- Rack1 (receptor for activated C kinase 1)
- Rbck1 (RanBP-type and C3HC4-type zinc finger containing 1)
- Rela (Rela proto-oncogene, NFKB subunit)
- Rffl (ring finger and FYVE like domain containing protein)
- Ripk1 (receptor (TNFRSF)-interacting serine-threonine kinase 1)
- Rnf31 (ring finger protein 31)
- Rraga (Ras-related GTP binding A)
- Sharpin (SHANK-associated RH domain interacting protein)
- Spata2 (spermatogenesis associated 2)
- Sphk1 (sphingosine kinase 1)
- St18 (suppression of tumorigenicity 18)
- Stat1 (signal transducer and activator of transcription 1)
- Syk (spleen tyrosine kinase)
- Tank (TRAF family member-associated Nf-kappa B activator)
- Tax1bp1 (Tax1 (human T cell leukemia virus type I) binding protein 1)
- Tifa (TRAF-interacting protein with forkhead-associated domain)
- Tjp2 (tight junction protein 2)
- Tmc8 (transmembrane channel-like gene family 8)
- Tmsb4x (thymosin, beta 4, X chromosome)
- Tnf (tumor necrosis factor)
- Tnfrsf11a (tumor necrosis factor receptor superfamily, member 11a, NFKB activator)
- Tnfrsf11b (tumor necrosis factor receptor superfamily, member 11b (osteoprotegerin))
- Tnfrsf13c (tumor necrosis factor receptor superfamily, member 13c)
- Tnfrsf17 (tumor necrosis factor receptor superfamily, member 17)
- Tnfrsf18 (tumor necrosis factor receptor superfamily, member 18)
- Tnfrsf1a (tumor necrosis factor receptor superfamily, member 1a)
- Tnfrsf1b (tumor necrosis factor receptor superfamily, member 1b)
- Tnfrsf4 (tumor necrosis factor receptor superfamily, member 4)
- Tnfsf11 (tumor necrosis factor (ligand) superfamily, member 11)
- Tnfsf13b (tumor necrosis factor (ligand) superfamily, member 13b)
- Tnfsf18 (tumor necrosis factor (ligand) superfamily, member 18)
- Tradd (TNFRSF1A-associated via death domain)
- Traf1 (TNF receptor-associated factor 1)
- Traf2 (TNF receptor-associated factor 2)
- Traf3 (TNF receptor-associated factor 3)
- Traf3ip2 (TRAF3 interacting protein 2)
- Traf5 (TNF receptor-associated factor 5)
- Traf6 (TNF receptor-associated factor 6)
- Traip (TRAF-interacting protein)
- Trim27 (tripartite motif-containing 27)
- Trim32 (tripartite motif-containing 32)
- Trp53 (transformation related protein 53)
- Txndc17 (thioredoxin domain containing 17)
- Ube2k (ubiquitin-conjugating enzyme E2K)
- Umod (uromodulin)
- Usp7 (ubiquitin specific peptidase 7)
- Xiap (X-linked inhibitor of apoptosis)
